Zfp92 (zinc finger protein 92)
Mus musculus, DoRothEA, low-confidence levels D and E

Confidence scale: A (highest, curated) to E (lowest, predicted from motifs or co-expression)

Confidence E, positive mode of regulation (166):
5730409E04Rik, Abl1, Acvrl1, Adcy3, Adgrl1, Agpat4, Akt3, Amph, Ano2, Ap2a2, Arhgef15, Arhgef17, Arhgef2, Atp6v1c1, Atp8b2, Axl, B4galnt1, Btnl9, Cacna1g, Ccdc149, Ccdc184, Cdc42ep2, Cdk9, Cdr2l, Ceacam1,
Ceacam10, Ceacam2, Chst15, Col4a1, Col4a2, Col5a3, Colec11, Colgalt1, Coro2b, Csgalnact2, D630045J12Rik, Dbn1, Dcbld1, Dennd5a, Dennd5b, Dlc1, Dock6, Dok1, Dtx1, Dzip1, Ehbp1l1, Elf4, Ets1, F8, Fabp4,
Fabp5, Fads3, Fam219a, Fam234b, Fam241a, Fgfr1, Fhod1, Fzd4, Gabrr2, Galnt10, Gdf11, Gdi1, Gfpt2, Gja4, Gjc1, Glis2, Gna12, Gpr161, Gpr162, Grk5, Gypc, Impdh1, Iqsec3, Kcnk3, Kif7,
Lasp1, Loxl3, Lpcat1, Lrp3, Lztr1, Man2a2, Mcrip1, Mgat3, Mllt1, Mob3c, Mras, Nckap5l, Nlgn2, Nmnat2, Nol4l, Nova2, Nr2f1, Nrp1, Nrxn2, P3h1, Parva, Parvb, Pde1b, Pde2a, Pde4a,
Pde8a, Pear1, Pex7, Pgpep1, Pkdcc, Pkig, Pkn1, Plin4, Plod3, Pxdn, Rab3c, Rab8b, Rara, Rasa3, Rasgrf2, Rflnb, Ripor1, Rnf24, S1pr2, Serpinh1, Sfmbt2, Sh2b3, Shank3, Shc3, Sirpa,
Sirpb1a, Sirpb1b, Sirpb1c, Slc29a1, Slc36a1, Snn, Spaar, Spaca6, Spry4, St6galnac3, Stard3nl, Stard8, Stat5a, Stat5b, Stk10, Stx1a, Stx2, Syde1, Syt11, Sytl4, Taok2, Tasp1, Tbc1d16, Tbc1d24, Tbc1d9,
Tcf15, Tead2, Tfe3, Tmem132a, Tmem184b, Tram2, Trib2, Tshz3, Ttl, Ube2g2, Usp22, Wdr86, Zbtb46, Zcchc24, Zfp518b, Zfp746
